Paecilomyces variotii: curated Gene Ontology annotations
Source: UniProt-GOA
Evidence codes: EXP inferred from experiment; IDA direct assay; IMP mutant phenotype

(M)-viriditoxin biosynthetic process (biological process, GO:0140783)
- VdtB (Multicopper oxidase VdtB): acts upstream of or within, IDA PMID:31045362
- VdtF (Short-chain dehydrogenase/reductase VdtF): acts upstream of or within, IDA PMID:31045362
- VdtD (Inactive carboxylesterase-like protein VdtD): acts upstream of or within, IMP PMID:31304040
- VdtA (Non-reducing polyketide synthase VdtA): acts upstream of or within, IDA PMID:31045362
- VdtE (FAD-binding monooxygenase VdtE): acts upstream of or within, IDA PMID:31045362
- VdtC (O-methyltransferase VdtC): acts upstream of or within, IDA PMID:31045362

O-methyltransferase activity (molecular function, GO:0008171)
- VdtC: enables, IDA (part of (M)-viriditoxin biosynthetic process; has input 7,9,10-trihydroxy-3-(2-oxopropyl)-1H-benzo[g]isochromen-1-one; has output 9,10-dihydroxy-7-methoxy-3-(2-oxopropyl)-1H-benzo[g]isochromen-1-one) PMID:31045362

monooxygenase activity (molecular function, GO:0004497)
- VdtE: enables, IDA (part of (M)-viriditoxin biosynthetic process; has input 9,10-dihydroxy-7-methoxy-3-(2-oxopropyl)-1H-benzo[g]isochromen-1-one; has output (3S)-9,10-dihydroxy-7-methoxy-3-(2-oxopropyl)-1H,3H,4H-naphtho[2,3-c]pyran-1-one) PMID:31045362; enables, IDA (part of (M)-viriditoxin biosynthetic process; has input (3S)-9,10-dihydroxy-7-methoxy-3-(2-oxopropyl)-1H,3H,4H-naphtho[2,3-c]pyran-1-one; has output semiviriditoxin) PMID:31045362

oxidoreductase activity (molecular function, GO:0016491)
- VdtB: enables, IDA (part of (M)-viriditoxin biosynthetic process; has input semiviriditoxin; has output (M)-viriditoxin) PMID:31045362
- VdtF: enables, IDA (part of (M)-viriditoxin biosynthetic process; has input (3S)-9,10-dihydroxy-7-methoxy-3-(2-oxopropyl)-1H,3H,4H-naphtho[2,3-c]pyran-1-one; has output semiviriditoxin) PMID:31045362; enables, IDA (part of (M)-viriditoxin biosynthetic process; has output (3S)-9,10-dihydroxy-7-methoxy-3-(2-oxopropyl)-1H,3H,4H-naphtho[2,3-c]pyran-1-one) PMID:31045362

polyketide synthase activity (molecular function, GO:0016218)
- VdtA: enables, IDA (part of (M)-viriditoxin biosynthetic process; occurs in cytoplasmic vesicle; has input acetyl-CoA; has input malonyl-CoA; has output 7,9,10-trihydroxy-3-(2-oxopropyl)-1H-benzo[g]isochromen-1-one) PMID:31045362

cytoplasmic vesicle (cellular component, GO:0031410)
- VdtA: is active in, IDA PMID:31045362; located in, EXP PMID:31304040

endoplasmic reticulum membrane (cellular component, GO:0005789)
- VdtG (MFS-type transporter VdtG): located in, EXP PMID:31304040
